Organism: Bos taurus
Source: Gene Ontology annotations
Aspect: biological process
Evidence codes: IBA biological aspect of ancestor; IEA electronic annotation; ISS sequence or structural similarity

Genes annotated directly (5):
- PLPP6: involved in, IBA; IEA
- PLPP5: involved in, IBA; IEA
- PLPP1: involved in, IEA
- PLPP3: involved in, ISS; IBA; IEA
- PLPP2: involved in, ISS; IBA

Genes annotated directly: involved in, IBA (7):
LOC101905992 PLPP4 PLPPR1 PLPPR2 PLPPR4 PLPPR5 SGPP2

Further genes annotated to more specific terms (31):
- INPP5J (inositol polyphosphate-5-phosphatase J)
- SACM1L (SAC1 like phosphatidylinositide phosphatase)
- BPNT1 (3'(2'), 5'-bisphosphate nucleotidase 1)
- SYNJ1 (synaptojanin 1)
- MTMR4 (myotubularin related protein 4)
- MTMR9 (myotubularin related protein 9)
- MTMR6 (myotubularin related protein 6)
- INPP5D (inositol polyphosphate-5-phosphatase D)
- INPP5E (inositol polyphosphate-5-phosphatase E)
- FIG4 (FIG4 phosphoinositide 5-phosphatase)
- IMPA1 (inositol monophosphatase 1)
- INPP5B (inositol polyphosphate-5-phosphatase B)
- LOC521746 (myotubularin related protein 9-like)
- IMPA2 (inositol monophosphatase 2)
- INPP1 (inositol polyphosphate-1-phosphatase)
- INPPL1 (inositol polyphosphate phosphatase like 1)
- SYNJ2 (synaptojanin 2)
- PTEN (phosphatase and tensin homolog)
- OCRL (OCRL inositol polyphosphate-5-phosphatase)
- MTMR1 (myotubularin related protein 1)
- MTMR3 (myotubularin related protein 3)
- MTMR8 (myotubularin related protein 8)
- MTMR7 (myotubularin related protein 7)
- INPP5K (inositol polyphosphate-5-phosphatase K)
- MTMR2 (myotubularin related protein 2)
- BPNT2 (3'(2'), 5'-bisphosphate nucleotidase 2)
- INPP5A (inositol polyphosphate-5-phosphatase A)
- MTM1 (myotubularin 1)
- INPP5F (inositol polyphosphate-5-phosphatase F)
- PIP4P2 (phosphatidylinositol-4,5-bisphosphate 4-phosphatase 2)
- PIP4P1 (phosphatidylinositol-4,5-bisphosphate 4-phosphatase 1)

GO term: phospholipid dephosphorylation
The process of removing one or more phosphate groups from a phosphorylated lipid, any member of a group of substances soluble in lipid solvents but only sparingly soluble in aqueous solvents.
Identifier: GO:0046839
Parent terms: is a dephosphorylation; is a lipid modification
Child terms with annotated genes: phosphatidylinositol dephosphorylation (31)
